8505C
Homo sapiens, Harmonizome dataset GDSC Cell Line Gene Expression Profiles

Established from undifferentiated thyroid carcinomas of a 78 year old female patient. (BRENDA Tissue and Enzyme Source Ontology, BTO_0005550)

Set type: cell line
Association: gene-cell line associations by differential expression of gene across cell lines
Measurement: gene expression by microarray

High expression (62):
PDPN, CHRDL1, HSP90B1, CADM3, MMP1, AZI2, PLA2G7, PROS1, CNTN6, BTBD7, CD59, ATP6AP2, COL4A6, PLSCR4, POSTN, BDNF, SFRP1, CTSC, SIRPB1, KCTD14, TTC17, PDIA3, SVEP1, BACH1, MANF,
MMP3, CCN3, EPB41L3, NEK7, TCEAL1, NR3C2, ESM1, BCAR3, SLC22A4, C4BPA, CASP4, HSPA5, CRTAP, MAML3, DNAJC13, TGFBR2, SULF1, TREM1, C1GALT1C1, TPP1, LAMA4, CASP1, DNAJC24, MCFD2, SIRPG,
TMEM43, SERINC3, PLPP3, MRPS6, VWA5A, TEX11, TMED7, PRNP, NRAP, NT5E, NXF3, ERP44

Low expression (127):
PRKAB2 CBFB PRUNE1 DCLRE1A HELZ PRCC MTRF1 TRADD USP39 PPM1B USP18 FARP2 FLAD1 STK25 USP21 DOK2 KIAA0513 PREB ANKRD17 ADAMTS12 UBTF TLE3 ZNF174 SAFB HS1BP3
BAZ1B ALOX5AP ANKRD40 PPM1G DHTKD1 PDCD11 OCLM SNX27 USP27X MAST3 PRPF3 ZNF692 BMP8A RMND5A SLC4A1AP DDX18 CORO7 CSF1R FASTKD1 RBM28 TNPO3 VPS72 SNRNP200 HIC2 THAP3
TRAFD1 ZNF384 ZNF518A BCL2 THRAP3 GUF1 FKBPL TPSD1 NCOA2 DCAF4 GPN1 CCNT1 HSD17B14 SLC4A8 CCT3 FRS3 HAX1 TESK2 CACNA1G GNG4 GON4L FCN2 FBXW7 ATF7IP2 SERHL
MARCO CLASP1 SAP130 ZNF34 GYPB ARHGAP45 AAMP SKP2 SCNM1 TRMT2A SND1-IT1 PCGF1 FHIT ALDOC BCORL1 BACH2 GSTM1 CRYBB2 CD70 TAF6 BMS1 VEGFD GPN2 CHD3 PTCD3
WAC COPS7B NFATC1 NTRK3 INTS6 CTRL EIPR1 GGCX SLC22A14 ERCC3 ARF5 CHD1L CCT7 ADGRD2 NSUN6 IRX5 E2F4 CINP PPP1R12B PTH1R BRSK2 CHRD AP1B1 HOXA11 PSME4
TNFRSF17 SCLY
